PLPP7 (Homo sapiens): relations recorded in curated interaction databases

PLPP7 interacts with SMO (IntAct/BioGRID) [PMID 28298427].